GO term: epoxygenase P450 pathway
Species: Xenopus tropicalis
Database: Gene Ontology annotations
Description: The chemical reactions and pathways by which arachidonic acid is converted to other compounds including epoxyeicosatrienoic acids and dihydroxyeicosatrienoic acids.
Identifier: GO:0019373
Parent terms: is a arachidonate metabolic process
Aspect: biological process
Evidence codes: IBA biological aspect of ancestor

Genes annotated directly: involved in, IBA (23):
- cyp2a6.6 (cytochrome P450 family 2 subfamily A member 6 gene 6)
- cyp2a6.2 (cytochrome P450 family 2 subfamily a member 6 gene 2)
- cyp2c37 (cytochrome P450, family 2. subfamily c, polypeptide 37)
- LOC100497808
- LOC116406634
- cyp2c8 (cytochrome P450, family 2, subfamily C, polypeptide 8, gene 1)
- cyp2a13l (cytochrome P450 family 2 subfamily A member 13 like)
- LOC116406636
- cyp2a6.5 (cytochrome P450 family 2 subfamily A member 6 gene 5)
- cyp2c8l (cytochrome P450 family 2 subfamily C member 8 like)
- cyp2a6.7 (cytochrome P450 family 2 subfamily A member 6 gene 7)
- cyp2c8.2 (cytochrome P450, family 2, subfamily C, polypeptide 8, gene 2)
- cyp2g1 (cytochrome P450 family 2 subfamily G member 1)
- LOC116406635
- cyp2a6.4 (cytochrome P450 family 2 subfamily A member 6 gene 4)
- cyp2a6.8 (cytochrome P450 family 2 subfamily A member 6 gene 8)
- XB5919979 (provisional ortholog of cytochrome P450, family 2, subfamily c, polypeptide 55)
- LOC100497899 (cytochrome P450 2C20)
- cyp2a6.3 (cytochrome P450 family 2 subfamily A member 6 gene 3)
- XB5798854 (uncharacterized XB5798854)
- XB5761350 (cytochrome P450 2B4-like)
- XB5880541 (cytochrome P450 2C31-like)
- MGC69353 (cytochrome p450 related MGC69353)
